Organism: Aspergillus nidulans FGSC A4
Source: Gene Ontology annotations
Aspect: biological process
Evidence codes: IBA biological aspect of ancestor; IEA electronic annotation

Genes annotated directly (5):
- ANIA_10145 (putative DNA repair protein (Rad57)): involved in, IBA
- ANIA_02278 (putative RSC complex subunit (Sth1)): involved in, IEA
- ANIA_01237 (recombinase RAD51): involved in, IBA; IEA
- ANIA_10322 (putative Rad51 family DNA repair protein): involved in, IBA
- ANIA_09092 (uncharacterized protein): involved in, IBA

Further genes annotated to more specific terms (1):
- ANIA_03446 (putative TBP interacting domain protein)

GO term: DNA strand invasion
The process in which the nucleoprotein complex (composed of the broken single-strand DNA and the recombinase) searches and identifies a region of homology in intact duplex DNA. The broken single-strand DNA displaces the like strand and forms Watson-Crick base pairs with its complement, forming a duplex in which each strand is from one of the two recombining DNA molecules.
Identifier: GO:0042148
Synonyms: Rad51-mediated strand invasion; strand invasion
Parent terms: is a DNA metabolic process; part of DNA recombination
Child terms with annotated genes: meiotic strand invasion (2)
